import into nucleus
Schizosaccharomyces pombe, Gene Ontology annotations

The directed movement of substances into the nucleus.

Identifier: GO:0051170
Synonyms: nuclear import; nuclear translocation
Parent terms: is a nucleocytoplasmic transport
Child terms with annotated genes: RNA import into nucleus (1); protein import into nucleus (42)
Aspect: biological process
Evidence codes: IEA electronic annotation

Genes annotated directly (1):
- msn5 (karyopherin): involved in, IEA

Further genes annotated to more specific terms (42):
- nup132 (nucleoporin, WD repeat Nup132)
- nsp1 (nucleoporin Nsp1)
- nup44 (FG-nucleoporin Nup44)
- nup155 (nucleoporin, WD repeat Nup155)
- rtp1 (RNA polymerase II nuclear import protein Rtp1)
- sal3 (karyopherin/importin beta family nuclear import signal receptor Sal3)
- nup107 (nucleoporin Nup107)
- kap113 (karyopherin/importin beta family nuclear import signal receptor Kap113)
- nup60 (nucleoporin Nup60)
- nup189 (nucleoporin Nup98 and Nup96)
- mog1 (Ran GTPase-binding protein Mog1)
- mtr10 (karyopherin Mtr10)
- syo2 (ARM-like repeat-containing protein)
- gpn2 (GTPase Gpn2)
- nup120 (nucleoporin, WD repeat Nup120)
- nup97 (nuclear pore complex component nup97)
- nup61 (nucleoporin Nup61)
- nup211 (nucleoporin nup211)
- sbp1 (Ran GTPase-binding protein Sbp1)
- kap111 (karyopherin Kap111)
- nmd5 (karyopherin)
- imp1 (importin alpha family nuclear import signal receptor adaptor Imp1)
- npp106 (nucleoporin Npp106)
- nup85 (nucleoporin Nup85)
- iwr1 (RNA polymerase II nuclear import protein Iwr1)
- nxt2 (nuclear import protein Nxt2)
- pom152 (nucleoporin, transmembrane ring glycoprotein subunit Pom152)
- kap104 (karyopherin/importin beta family nuclear import signal receptor Kap104)
- nup184 (nucleoporin Nup184)
- cut15 (karyopherin alpha Cut15)
- nup82 (linker nucleoporin Nup82)
- spi1 (Ran GTPase Spi1)
- nup131 (nucleoporin, WD repeat Nup131)
- sec13 (GATOR2-SEACAT complex/COPII-coated vesicle component/nuclear pore outer ring WD repeat protein Sec13)
- kap123 (karyopherin/importin beta family nuclear import signal receptor Kap123)
- kap95 (karyopherin/importin beta family nuclear import signal receptor Kap95)
- nup124 (nucleoporin Nup124)
- opi10 (hikeshi family nuclear import carrier Opi10)
- fet5 (GTPase Fet5)
- kap114 (karyopherin/importin beta family nuclear import signal receptor Kap14)
- nup146 (nucleoporin, WD repeat Nup146)
- nup40 (nucleoporin Nup40)
